Organism: Homo sapiens
Source: Enrichr library Azimuth 2023
Set type: marker genes of a cell type
Resource: https://azimuth.hubmapconsortium.org/

Genes (9):
- ABLIM1 (actin binding LIM protein 1)
- ADH1B (alcohol dehydrogenase 1B (class I), beta polypeptide)
- C1R (complement C1r)
- C1S (complement C1s)
- C3 (complement C3)
- CFD (complement factor D)
- DCN (decorin)
- LUM (lumican)
- SLIT2 (slit guidance ligand 2)

Set: Lung v1-L1-Fibroblast
